Organism: Escherichia coli K-12
Source: Gene Ontology annotations
Aspect: molecular function
Evidence codes: IEA electronic annotation; IMP mutant phenotype; NAS non-traceable author statement

Genes annotated directly (2):
- ulaR (DNA-binding transcriptional repressor UlaR): enables, IMP PMID:18844374
- ybiX (PKHD-type hydroxylase YbiX): enables, IEA

Complexes and other annotated entities (1):
- L-ascorbate-specific enzyme II complex: enables, NAS PMID:12644495

GO term: L-ascorbic acid binding
Binding to L-ascorbic acid, (2R)-2-[(1S)-1,2-dihydroxyethyl]-4-hydroxy-5-oxo-2,5-dihydrofuran-3-olate; L-ascorbic acid is vitamin C and has co-factor and anti-oxidant activities in many species.
Identifier: GO:0031418
Synonyms: L-ascorbate binding; vitamin C binding
Parent terms: is a vitamin binding; is a carboxylic acid binding; is a monosaccharide binding; is a heterocyclic compound binding
